MEDRYSONE
Homo sapiens, DGIdb

Targets (4):
- PLA2G4A (phospholipase A2 group IVA): TEND
- NR3C1 (nuclear receptor subfamily 3 group C member 1): agonist; ChEMBL, TdgClinicalTrial
- AR (androgen receptor): DTC
- NFE2L2 (NFE2 like bZIP transcription factor 2): DTC
